Organism: Danio rerio
Source: ZFIN single-gene phenotypes, by affected structure or process
Aspect: zebrafish anatomy

Genes whose perturbation gives this phenotype (32):
- cyp26a1 (cytochrome P450 family 26 subfamily A member 1): (decreased size) WT + MO1-cyp26a1 ZDB-PUB-061116-11
- fgf16 (fibroblast growth factor 16): (absent) WT + MO1-fgf16 ZDB-PUB-060710-6; (decreased depth) WT + MO1-fgf16 ZDB-PUB-060710-6; (decreased size) WT + MO1-fgf16 ZDB-PUB-060710-6
- hand2 (heart and neural crest derivatives expressed 2): (decreased size) hand2<c99/c99> ZDB-PUB-000622-1
- wnt9b (wingless-type MMTV integration site family, member 9B): (increased amount) AB + MO2-wnt9b ZDB-PUB-151112-9
- ctcf (CCCTC-binding factor (zinc finger protein)): (absent) ctcf<upo370/upo370> ZDB-PUB-210915-2
- prdm1a (PR domain containing 1a, with ZNF domain): (hypoplastic) WT + MO2-prdm1a ZDB-PUB-060906-22; (increased amount) prdm1a<m805/m805> ZDB-PUB-230422-50; (increased distribution) prdm1a<m805/m805> ZDB-PUB-230422-50
- mecom (MDS1 and EVI1 complex locus): (increased distribution) mecom<co1005/co1005> ZDB-PUB-200212-13
- ext2 (exostosin glycosyltransferase 2): (agenesis) ext2<tw25e/tw25e> ZDB-PUB-220914-11; (hypoplastic) ext2<to273b/to273b> ZDB-PUB-001101-7; (hypoplastic) ext2<tw25e/tw25e> ZDB-PUB-001101-7
- tbx5a (T-box transcription factor 5a): (aplastic) WT + MO3-tbx5a ZDB-PUB-030115-4; (aplastic) tbx5a<m21/m21> ZDB-PUB-030115-4; (absent) WT + MO1-tbx5a ZDB-PUB-030702-3
- pax1b (paired box 1b): (decreased size) AB + MO1-pax1b + MO2-pax1b ZDB-PUB-140910-7
- col2a1b (collagen, type II, alpha 1b): (decreased size) AB + MO1-col2a1b ZDB-PUB-110425-4
- rarab (retinoic acid receptor, alpha b): (aplastic) WT + MO1-rarab ZDB-PUB-081022-38
- wnt2ba (wingless-type MMTV integration site family, member 2Ba): (aplastic) WT + MO2-wnt2ba ZDB-PUB-030115-4; (decreased size) WT + MO2-wnt2ba ZDB-PUB-030115-4; (absent) WT + MO2-wnt2ba ZDB-PUB-030702-3
- tp63 (tumor protein p63): (absent) tp63<upo501/upo501> ZDB-PUB-190713-3
- pdlim7 (PDZ and LIM domain 7): (cell death increased occurrence) WT + MO4-pdlim7 ZDB-PUB-101027-1; (cell population proliferation decreased occurrence) WT + MO4-pdlim7 ZDB-PUB-101027-1
- met (MET proto-oncogene, receptor tyrosine kinase): (cell population proliferation decreased process quality) met<umu7/umu7>; i150Tg ZDB-PUB-190711-9; (decreased size) met<umu7/umu7>; i150Tg ZDB-PUB-190711-9; (decreased amount) met<umu7/umu7>; i150Tg ZDB-PUB-190711-9; 1 more
- gdf3 (growth differentiation factor 3): (absent) gdf3<zy51/zy51> (AB) ZDB-PUB-171117-6; (absent) gdf3<zy52/zy52> (AB) ZDB-PUB-171117-6
- mpc1 (mitochondrial pyruvate carrier 1): (decreased amount) TU + MO1-mpc1 ZDB-PUB-170412-6
- pknox1.2 (pbx/knotted 1 homeobox 1.2): (physical object quality) WT + MO1-pknox1.2 ZDB-PUB-100504-7
- pbx4 (pre-B-cell leukemia transcription factor 4): (aplastic) pbx4<b557/b557> ZDB-PUB-000927-4; (aplastic) pbx4<b557/b557> ZDB-PUB-070212-42
- prdm16 (PR domain containing 16): (increased distribution) prdm16<co1006/co1006> ZDB-PUB-200212-13
- cdh2 (cadherin 2, type 1, N-cadherin (neuronal)): (cartilage element disorganized) WT + MO1-cdh2 + MO2-cdh2 ZDB-PUB-031204-5; (cartilage element absent) WT + MO1-cdh2 + MO2-cdh2 ZDB-PUB-031204-5
- ezh1 (enhancer of zeste 1 polycomb repressive complex 2 subunit): (increased amount) ezh1<ul3/ul3> (TU) ZDB-PUB-190315-2
- mir1-1 (microRNA 1-1): (absent) mir1-1<zf3464/zf3464> (TU) ZDB-PUB-210309-7
- ezh2 (enhancer of zeste 2 polycomb repressive complex 2 subunit): (absent) ezh2<hu5670/hu5670> ZDB-PUB-190907-2
- med12 (mediator complex subunit 12): (embryonic pectoral fin morphogenesis decreased process quality) AB + MO5-med12 ZDB-PUB-140926-2
- dlx5a (distal-less homeobox 5a): (hypoplastic) WT + MO4-dlx5a ZDB-PUB-140527-6
- shha (sonic hedgehog signaling molecule a): (decreased size) shha<tq252/tq252> ZDB-PUB-991103-2
- aldh1a2 (aldehyde dehydrogenase 1 family, member A2): (aplastic) aldh1a2<i26/i26> ZDB-PUB-081022-38; (physical object quality) aldh1a2<i26/i26> ZDB-PUB-011002-4; (absent) aldh1a2<u11/u11> ZDB-PUB-020820-12
- pi4kaa (phosphatidylinositol 4-kinase, catalytic, alpha a): (physical object quality) WT + MO1-pi4kaa ZDB-PUB-091120-17
- fgf24 (fibroblast growth factor 24): (absent) fgf24<t22030/t22030> ZDB-PUB-030702-3
- slincr: (increased amount) WT + MO1-slincr ZDB-PUB-170408-7

Further genes annotated to more specific terms (3):
- crbn (cereblon)
- cul4a (cullin 4A)
- lrp4 (low density lipoprotein receptor-related protein 4)

Phenotype: pectoral fin bud
Fin bud that develops into the pectoral fin.
Identifier: ZFA:0000141
Synonyms: pectoral fin buds
Parent terms: is a anatomical entity; is a fin bud
Child terms with annotated genes: apical ectodermal ridge pectoral fin bud (4); fin fold pectoral fin bud (4)
